Set: Pericryptal Fibroblastic Sheath (id:489)
Species: Homo sapiens
Database: Enrichr library HuBMAP ASCT plus B augmented w RNAseq Coexpression
Set type: marker genes of a cell type
Resource: https://hubmapconsortium.github.io/ccf-asct-reporter/

Genes (100):
ABCA8, ABI3BP, ADAM33, ADAMTS5, ADAMTS9, ADGRL4, ANGPTL2, ANK2, ASPN, BGN, BMPER, BOC, C1S, CACNA2D1, CCDC80, CDH11, CDR1, COL14A1, COL1A2, COL3A1, COL4A1, COL4A2, COLEC12, CRYAB, CXCL14,
DCLK1, DCN, DDR2, DIO2, DMD, DST, ECM2, EDIL3, EDNRA, ELN, EML1, FAM13C, FAT4, FBN1, FGF10, FGF7, FIBIN, FLRT2, FRZB, FZD4, GALNT15, GJA1, GUCY1A2, IGFBP5, ISLR,
ITGA8, ITIH5, JAM2, LAMA2, LAMA4, LDB2, LIFR, LMOD1, LUM, MAP1B, MXRA5, MYOCD, NFASC, NOVA1, PAPPA, PBX1, PCDH18, PDE1A, PDE3A, PDGFRA, PEAK1, PHLDB1, PLA2R1, PLPP3, PODN,
POSTN, PRELP, PREX2, PRKG1, PRRX1, PTPRD, RBMS3, RHOJ, RNF150, RSPO3, RUNX1T1, SEMA6D, SGCD, SGIP1, SLIT2, SLIT3, SPARCL1, SULF1, SVEP1, SYNPO2, TEK, TMEM47, TTC28, VSTM4, WNT2B
